negative regulation of histone deacetylation (GO:0031064)
Homo sapiens, miEAA, GO Annotations indirect mature

microRNAs (3):
hsa-miR-210-3p, hsa-miR-31-5p, hsa-miR-21-5p
